# MP_THIN_MYOCARDIUM

Organism: Mus musculus
Source: MSigDB 2026.2.Mm, Mammalian Phenotype Ontology

reduced thickness of the cardiac muscle layer

Members (83):
- Ubp1 (upstream binding protein 1)
- Hbegf (heparin-binding EGF-like growth factor)
- Ncoa6 (nuclear receptor coactivator 6)
- Kctd10 (potassium channel tetramerisation domain containing 10)
- Senp2 (SUMO/sentrin specific peptidase 2)
- Pdpn (podoplanin)
- Tmod1 (tropomodulin 1)
- Grk2 (G protein-coupled receptor kinase 2)
- Mb (myoglobin)
- Kras (Kras proto-oncogene, GTPase)
- Des (desmin)
- Gbe1 (1,4-alpha-glucan branching enzyme 1)
- Ngf (nerve growth factor)
- Vcl (vinculin)
- Jup (junction plakoglobin)
- Ptprj (protein tyrosine phosphatase receptor type J)
- Mrtfb (myocardin related transcription factor B)
- Cflar (CASP8 and FADD-like apoptosis regulator)
- Lemd2 (LEM domain containing 2)
- Pabir1 (PP2A A alpha (PPP2R1A) and B55A (PPP2R2A) interacting phosphatase regulator 1)
- Mycn (Mycn proto-oncogene, bHLH transcription factor)
- Fgfrl1 (fibroblast growth factor receptor-like 1)
- Dnm1l (dynamin 1-like)
- Adgrg6 (adhesion G protein-coupled receptor G6)
- Med1 (mediator complex subunit 1)
- Lmna (lamin A)
- Naca (nascent polypeptide-associated complex alpha polypeptide)
- Eng (endoglin)
- Casz1 (castor zinc finger 1)
- Zfpm2 (zinc finger protein, multitype 2)
- Rb1cc1 (RB1-inducible coiled-coil 1)
- Hic2 (hypermethylated in cancer 2)
- Gata4 (GATA binding protein 4)
- Rbm20 (RNA binding motif protein 20)
- Ttn (titin)
- Cdk13 (cyclin dependent kinase 13)
- Hacd2 (3-hydroxyacyl-CoA dehydratase 2)
- Mapk7 (mitogen-activated protein kinase 7)
- Cxadr (coxsackie virus and adenovirus receptor)
- Fadd (Fas associated via death domain)
- B9d1 (B9 protein domain 1)
- Pdcd10 (programmed cell death 10)
- Ppp2r5c (protein phosphatase 2, regulatory subunit B', gamma)
- Ep300 (E1A binding protein p300)
- Shc1 (src homology 2 domain-containing transforming protein C1)
- Pkd1 (polycystin 1, transient receptor potential channel interacting)
- Ehbp1l1 (EH domain binding protein 1-like 1)
- Pparg (peroxisome proliferator activated receptor gamma)
- Mapk1 (mitogen-activated protein kinase 1)
- Tab1 (TGF-beta activated kinase 1/MAP3K7 binding protein 1)
- Smg9 (SMG9 nonsense mediated mRNA decay factor)
- Foxm1 (forkhead box M1)
- Wnk1 (WNK lysine deficient protein kinase 1)
- Sall4 (spalt like transcription factor 4)
- Tcf21 (transcription factor 21)
- Bcar1 (breast cancer anti-estrogen resistance 1)
- Mgrn1 (mahogunin, ring finger 1)
- Chd7 (chromodomain helicase DNA binding protein 7)
- Zmynd11 (zinc finger, MYND domain containing 11)
- Akap13 (A kinase anchor protein 13)
- Utf1 (undifferentiated embryonic cell transcription factor 1)
- Jarid2 (jumonji and AT-rich interaction domain containing 2)
- Casp8 (caspase 8)
- Tdg (thymine DNA glycosylase)
- Foxc2 (forkhead box C2)
- Ankrd17 (ankyrin repeat domain 17)
- Rbl2 (RB transcriptional corepressor like 2)
- Srsf10 (serine and arginine-rich splicing factor 10)
- Prdm6 (PR domain containing 6)
- Plxnd1 (plexin D1)
- Pak4 (p21 (RAC1) activated kinase 4)
- Hopx (HOP homeobox)
- Tgfbr3 (transforming growth factor, beta receptor III)
- Ate1 (arginyltransferase 1)
- Meox2 (mesenchyme homeobox 2)
- Nkx2-5 (NK2 homeobox 5)
- Itgav (integrin alpha V)
- Tmem100 (transmembrane protein 100)
- Tmsb4x (thymosin, beta 4, X chromosome)
- Gjc1 (gap junction protein, gamma 1)
- Mapk14 (mitogen-activated protein kinase 14)
- Hand2 (heart and neural crest derivatives expressed 2)
- Ptpn11 (protein tyrosine phosphatase, non-receptor type 11)

Exact source: MP:0002652
